CCR2 chemokine receptor binding (GO:0031727)
Homo sapiens, miEAA, GO Annotations indirect mature

microRNAs (20):
hsa-let-7g-3p, hsa-miR-1-3p, hsa-miR-124-3p, hsa-miR-155-5p, hsa-miR-206, hsa-miR-214-5p, hsa-miR-24-3p, hsa-miR-26b-5p, hsa-miR-335-5p, hsa-miR-4539, hsa-miR-4633-5p, hsa-miR-4680-5p, hsa-miR-495-3p, hsa-miR-518a-5p, hsa-miR-532-5p, hsa-miR-618, hsa-miR-6514-3p, hsa-miR-6811-3p, hsa-miR-744-3p, hsa-miR-98-5p
